Organism: Homo sapiens
Source: miEAA, NPInter mature

microRNAs (10):
- hsa-miR-1226-3p
- hsa-miR-1229-3p
- hsa-miR-1306-3p
- hsa-miR-143-3p
- hsa-miR-15b-5p
- hsa-miR-22-3p
- hsa-miR-3192-5p
- hsa-miR-4770
- hsa-miR-6088
- hsa-miR-758-3p

microRNA set: AP2M1
